hsa-miR-660
Homo sapiens, Harmonizome dataset TargetScan Predicted Conserved microRNA Targets

microRNA 660. microRNAs (miRNAs) are short (20-24 nt) non-coding RNAs that are involved in post-transcriptional regulation of gene expression in multicellular organisms by affecting both the stability and translation of mRNAs. miRNAs are transcribed by RNA polymerase II as part of capped and polyadenylated primary transcripts (pri-miRNAs) that can be either protein-coding or non-coding. The primary transcript is cleaved by the Drosha ribonuclease III enzyme to produce an approximately 70-nt stem-loop precursor miRNA (pre-miRNA), which is further cleaved by the cytoplasmic Dicer ribonuclease to generate the mature miRNA and antisense miRNA star (miRNA*) products. The mature miRNA is incorporated into a RNA-induced silencing complex (RISC), which recognizes target mRNAs through imperfect base pairing with the miRNA and most commonly results in translational inhibition or destabilization of the target mRNA. The RefSeq represents the predicted microRNA stem-loop. [provided by RefSeq, Sep 2009] (NCBI Entrez Gene Database, 724030)

Link: http://www.targetscan.org/cgi-bin/targetscan/vert_70/targetscan.cgi?mirg=hsa-miR-660
Set type: microRNA
Association: target gene-microRNA associations predicted using conserved miRNA seed sequences
Measurement: association by computational motif search

Genes (149):
- ARHGAP36 (Rho GTPase activating protein 36)
- EXOC1 (exocyst complex component 1)
- HIPK1 (homeodomain interacting protein kinase 1)
- SPCS2 (signal peptidase complex subunit 2)
- SMOC1 (SPARC related modular calcium binding 1)
- CDH13 (cadherin 13)
- DGKE (diacylglycerol kinase epsilon)
- APOOL (apolipoprotein O like)
- TFAP2B (transcription factor AP-2 beta)
- ELAPOR2 (endosome-lysosome associated apoptosis and autophagy regulator family member 2)
- AMN1 (antagonist of mitotic exit network 1 homolog)
- PFKFB2 (6-phosphofructo-2-kinase/fructose-2,6-biphosphatase 2)
- PCDH9 (protocadherin 9)
- TRAM1L1 (translocation associated membrane protein 1 like 1)
- ZNF503 (zinc finger protein 503)
- SFXN2 (sideroflexin 2)
- MIF4GD (MIF4G domain containing)
- ZBTB34 (zinc finger and BTB domain containing 34)
- TRPA1 (transient receptor potential cation channel subfamily A member 1)
- JPH1 (junctophilin 1)
- SLC4A1 (solute carrier family 4 member 1 (Diego blood group))
- DCC (DCC netrin 1 receptor)
- RPL37A (ribosomal protein L37a)
- FBXO28 (F-box protein 28)
- ETV1 (ETS variant transcription factor 1)
- NAP1L1 (nucleosome assembly protein 1 like 1)
- ICE1 (interactor of little elongation complex ELL subunit 1)
- SACK1A (scaffolding CK1 anchoring protein A)
- LAMP1 (lysosome associated membrane protein 1)
- MVB12B (multivesicular body subunit 12B)
- SLC7A14 (solute carrier family 7 member 14)
- G3BP2 (G3BP stress granule assembly factor 2)
- HAS3 (hyaluronan synthase 3)
- APLP2 (amyloid beta precursor like protein 2)
- CNNM4 (cyclin and CBS domain divalent metal cation transport mediator 4)
- ABAT (4-aminobutyrate aminotransferase)
- DEPDC1B (DEP domain containing 1B)
- PHIP (PHIP subunit of CUL4-Ring ligase complex)
- XPOT (exportin for tRNA)
- USP53 (ubiquitin specific peptidase 53)
- DNAJC3 (DnaJ heat shock protein family (Hsp40) member C3)
- KIF3A (kinesin family member 3A)
- RANBP2 (RAN binding protein 2)
- TSTD3P (thiosulfate sulfurtransferase like domain containing 3, pseudogene)
- BAG5 (BAG cochaperone 5)
- CHD7 (chromodomain helicase DNA binding protein 7)
- KLF3 (KLF transcription factor 3)
- MAPKAP1 (MAPK associated protein 1)
- CCDC126 (coiled-coil domain containing 126)
- ARHGEF6 (Rac/Cdc42 guanine nucleotide exchange factor 6)
- AGO1 (argonaute RISC component 1)
- TOX (thymocyte selection associated high mobility group box)
- SEMA6D (semaphorin 6D)
- CACNA1C (calcium voltage-gated channel subunit alpha1 C)
- ESRRG (estrogen related receptor gamma)
- TIGIT (T cell immunoreceptor with Ig and ITIM domains)
- CDC42SE1 (CDC42 small effector 1)
- ATP11C (ATPase phospholipid transporting 11C (ATP11C blood group))
- BPNT2 (3'(2'), 5'-bisphosphate nucleotidase 2)
- RAP1A (RAP1A, member of RAS oncogene family)
- NPTX1 (neuronal pentraxin 1)
- PLA2G3 (phospholipase A2 group III)
- SCN2A (sodium voltage-gated channel alpha subunit 2)
- EGR2 (early growth response 2)
- CSNK1G1 (casein kinase 1 gamma 1)
- BTBD9 (BTB domain containing 9)
- GABRE (gamma-aminobutyric acid type A receptor subunit epsilon)
- RFX3 (regulatory factor X3)
- SEC63 (SEC63 protein translocation regulator)
- ETF1 (eukaryotic translation termination factor 1)
- AKIRIN2 (akirin 2)
- KAZN (kazrin, periplakin interacting protein)
- WDR33 (WD repeat domain 33)
- XYLT2 (xylosyltransferase 2)
- MAP1A (microtubule associated protein 1A)
- ZDHHC9 (zDHHC palmitoyltransferase 9)
- SOS1 (SOS Ras/Rac guanine nucleotide exchange factor 1)
- HAO1 (hydroxyacid oxidase 1)
- SOX5 (SRY-box transcription factor 5)
- PICALM (phosphatidylinositol binding clathrin assembly protein)
- SDK1 (sidekick cell adhesion molecule 1)
- SNX18 (sorting nexin 18)
- STX3 (syntaxin 3)
- C10orf71 (chromosome 10 open reading frame 71)
- AEBP2 (AE binding protein 2)
- RFX4 (regulatory factor X4)
- TENT5C (terminal nucleotidyltransferase 5C)
- TRIM9 (tripartite motif containing 9)
- KIAA0232 (KIAA0232)
- ARFGEF3 (ARFGEF family member 3)
- IRS1 (insulin receptor substrate 1)
- DGKB (diacylglycerol kinase beta)
- SINHCAF (SIN3-HDAC complex associated factor)
- LIMK2 (LIM domain kinase 2)
- DCBLD2 (discoidin, CUB and LCCL domain containing 2)
- BAGE4 (BAGE family member 4)
- EPAS1 (endothelial PAS domain protein 1)
- BAGE5 (BAGE family member 5)
- POPDC1 (popeye domain cAMP effector 1)
- SLC35F1 (solute carrier family 35 member F1)
- FBXO11 (F-box protein 11)
- SPTSSA (serine palmitoyltransferase small subunit A)
- DYRK1A (dual specificity tyrosine phosphorylation regulated kinase 1A)
- SLC46A3 (solute carrier family 46 member 3)
- TBC1D22B (TBC1 domain family member 22B)
- SDC1 (syndecan 1)
- BAGE2 (BAGE family member 2 (pseudogene))
- BAGE3 (BAGE family member 3)
- HNRNPU (heterogeneous nuclear ribonucleoprotein U)
- NCOR1 (nuclear receptor corepressor 1)
- CD44 (CD44 molecule (IN blood group))
- NR3C1 (nuclear receptor subfamily 3 group C member 1)
- ZMYM2 (zinc finger MYM-type containing 2)
- CELF2 (CUGBP Elav-like family member 2)
- ARHGEF12 (Rho guanine nucleotide exchange factor 12)
- LIFR (LIF receptor subunit alpha)
- MEIS1 (Meis homeobox 1)
- STX16 (syntaxin 16)
- SBNO1 (strawberry notch homolog 1)
- OPCML (opioid binding protein/cell adhesion molecule like)
- DNAJA2 (DnaJ heat shock protein family (Hsp40) member A2)
- AGBL4 (AGBL carboxypeptidase 4)
- PSD4 (pleckstrin and Sec7 domain containing 4)
- CPEB3 (cytoplasmic polyadenylation element binding protein 3)
- NPAS3 (neuronal PAS domain protein 3)
- CILK1 (ciliogenesis associated kinase 1)
- CLMN (calmin)
- PJA2 (praja ring finger ubiquitin ligase 2)
- NFAT5 (nuclear factor of activated T cells 5)
- KDM7A (lysine demethylase 7A)
- FAF2 (Fas associated factor family member 2)
- TRIM67 (tripartite motif containing 67)
- ERBB4 (erb-b2 receptor tyrosine kinase 4)
- GAS7 (growth arrest specific 7)
- CLYBL (citramalyl-CoA lyase)
- TANC2 (tetratricopeptide repeat, ankyrin repeat and coiled-coil containing 2)
- PLEKHM3 (pleckstrin homology domain containing M3)
- ATXN7L3 (ataxin 7 like 3)
- PRR3 (proline rich 3)
- IMPG2 (interphotoreceptor matrix proteoglycan 2)
- MIER3 (MIER family member 3)
- OCLN (occludin)
- ESR1 (estrogen receptor 1)
- PPARGC1A (PPARG coactivator 1 alpha)
- LDLRAD4 (low density lipoprotein receptor class A domain containing 4)
- CREBZF (CREB/ATF bZIP transcription factor)
- NACC2 (NACC family member 2)
- CNOT6L (CCR4-NOT transcription complex subunit 6 like)
- ZXDC (ZXD family zinc finger C)
